negative regulation of action potential
Caenorhabditis elegans, Gene Ontology annotations

Any process that stops, prevents, or reduces the frequency, rate or extent of action potential creation, propagation or termination. This typically occurs via modulation of the activity or expression of voltage-gated ion channels.

Identifier: GO:0045759
Synonyms: down regulation of action potential; down-regulation of action potential; downregulation of action potential
Parent terms: is a negative regulation of biological process; is a regulation of action potential
Regulates: negatively regulates action potential
Aspect: biological process
Evidence codes: IDA direct assay

Genes annotated directly (1):
- flp-3 (TPLGTMRF-amide): involved in, IDA PMID:11745661
